# Hyperreflexia (part 2 of 3)

Organism: Homo sapiens
Source: Human Phenotype Ontology gene annotations

Hyperreflexia is the presence of hyperactive stretch reflexes of the muscles.

Genes with this phenotype in their diseases, continued:
- GJA1: Oculodentodigital dysplasia (ORPHA:2710, frequent)
- GJB1: X-linked progressive cerebellar ataxia (ORPHA:1175, frequent)
- GJC2: hereditary spastic paraplegia 44 (OMIM:613206, 3/3)
- GLB1: GM1 gangliosidosis type 3 (OMIM:230650)
- GLDC: glycine encephalopathy 1 (OMIM:605899)
- GLE1: Amyotrophic lateral sclerosis (ORPHA:803, frequent)
- GLRA1 (glycine receptor alpha 1): Hereditary hyperekplexia (ORPHA:3197, very frequent)
- GLRB (glycine receptor beta): Hereditary hyperekplexia (ORPHA:3197, very frequent); hyperekplexia 2 (OMIM:614619, 1/1)
- GLRX5: Childhood-onset spasticity with hyperglycinemia (ORPHA:401866, frequent); spasticity-ataxia-gait anomalies syndrome (OMIM:616859)
- GLT8D1: Amyotrophic lateral sclerosis (ORPHA:803, frequent)
- GLYCTK: D-glyceric aciduria (OMIM:220120)
- GM2A: GM2 gangliosidosis, AB variant (ORPHA:309246, very frequent); Tay-Sachs disease AB variant (OMIM:272750)
- GMPPA: Triple A syndrome (ORPHA:869, occasional); alacrima, achalasia, and impaired intellectual development syndrome (OMIM:615510, 2/12)
- GMPPB (GDP-mannose pyrophosphorylase B): Congenital muscular dystrophy with cerebellar involvement (ORPHA:370959, occasional)
- GNAO1: Early infantile developmental and epileptic encephalopathy (ORPHA:1934, frequent)
- GNAQ (G protein subunit alpha q): Sturge-Weber syndrome (ORPHA:3205, frequent)
- GNB1: intellectual developmental disorder, autosomal dominant 42 (OMIM:616973, 1/13)
- GNB2: neurodevelopmental disorder with hypotonia and dysmorphic facies (OMIM:619503, 1/12)
- GPAA1: Neurodevelopmental delay-seizures-ophthalmic anomalies-osteopenia-cerebellar atrophy syndrome (ORPHA:529665, frequent); glycosylphosphatidylinositol biosynthesis defect 15 (OMIM:617810, 6/10)
- GPHN: Hereditary hyperekplexia (ORPHA:3197, very frequent); sulfite oxidase deficiency due to molybdenum cofactor deficiency type C (OMIM:615501, 3/3)
- GPT2: glutamate pyruvate transaminase 2 deficiency (OMIM:616281, 12/15); Postnatal microcephaly-infantile hypotonia-spastic diplegia-dysarthria-intellectual disability syndrome (ORPHA:477673, frequent)
- GRIA3: syndromic X-linked intellectual disability 94 (OMIM:300699, 1/1)
- GRID2: autosomal recessive spinocerebellar ataxia 18 (OMIM:616204, 3/3)
- GRIN1: Early infantile developmental and epileptic encephalopathy (ORPHA:1934, frequent); neurodevelopmental disorder with or without hyperkinetic movements and seizures, autosomal dominant (OMIM:614254)
- GRM1: autosomal recessive spinocerebellar ataxia 13 (OMIM:614831, 9/10); Autosomal recessive congenital cerebellar ataxia due to MGLUR1 deficiency (ORPHA:324262, very frequent)
- GRM7: Early infantile developmental and epileptic encephalopathy (ORPHA:1934, frequent); neurodevelopmental disorder with seizures, hypotonia, and brain imaging abnormalities (OMIM:618922, 4/6)
- GRN: Behavioral variant of frontotemporal dementia (ORPHA:275864, occasional)
- GTF2I: Williams syndrome (ORPHA:904, very frequent)
- GTF2IRD1: Williams syndrome (ORPHA:904, very frequent)
- GTF2IRD2: Williams syndrome (ORPHA:904, very frequent)
- GTPBP1: neurodevelopmental disorder with characteristic facial and ectodermal features and tetraparesis 1 (OMIM:620888, 3/3)
- GTPBP2: Jaberi-Elahi syndrome (OMIM:617988, 10/13)
- H4C5 (H4 clustered histone 5): Tessadori-Van Haaften neurodevelopmental syndrome 3 (OMIM:619950, 1/17)
- HECTD4: neurodevelopmental disorder with seizures, spasticity, and complete or partial agenesis of the corpus callosum (OMIM:620250, 3/7)
- HEXB: Sandhoff disease, infantile form (ORPHA:309155, very frequent); Sandhoff disease (OMIM:268800, 4/4)
- HIBCH: Neurodegeneration due to 3-hydroxyisobutyryl-CoA hydrolase deficiency (ORPHA:88639, frequent)
- HIKESHI: leukodystrophy, hypomyelinating, 13 (OMIM:616881, 1/6)
- HLA-B: Behçet disease (ORPHA:117, occasional)
- HNRNPA1: Amyotrophic lateral sclerosis (ORPHA:803, frequent)
- HPRT1: Lesch-Nyhan syndrome (OMIM:300322); Hypoxanthine guanine phosphoribosyltransferase partial deficiency (ORPHA:79233, occasional)
- HRAS: Linear nevus sebaceus syndrome (ORPHA:2612, very frequent); Phakomatosis pigmentokeratotica (ORPHA:2874, very rare)
- HSPD1: hereditary spastic paraplegia 13 (OMIM:605280); Autosomal dominant spastic paraplegia type 13 (ORPHA:100994, frequent); leukodystrophy, hypomyelinating, 4 (OMIM:612233, 10/10)
- HTRA1: cerebral arteriopathy, autosomal recessive, with subcortical infarcts and leukoencephalopathy 2 (OMIM:600142)
- HTRA2: Young-onset Parkinson disease (ORPHA:2828, occasional)
- HTT: Huntington disease (ORPHA:399, very frequent); Lopes-Maciel-Rodan syndrome (OMIM:617435); Huntington disease (OMIM:143100); 1 more
- HUWE1: intellectual developmental disorder, X-linked, syndromic, Turner type (OMIM:309590)
- HYCC1 (hyccin PI4KA lipid kinase complex subunit 1): leukodystrophy, hypomyelinating, 5 (OMIM:610532, 10/10)
- IBA57: hereditary spastic paraplegia 74 (OMIM:616451)
- IFNGR1: Behçet disease (ORPHA:117, occasional)
- IL10: Behçet disease (ORPHA:117, occasional)
- IL12A: Behçet disease (ORPHA:117, occasional)
- IL12A-AS1: Behçet disease (ORPHA:117, occasional)
- IL23R: Behçet disease (ORPHA:117, occasional)
- INPP5E: Joubert syndrome with hepatic defect (ORPHA:1454, frequent)
- IREB2: neurodegeneration, early-onset, with choreoathetoid movements and microcytic anemia (OMIM:618451, 1/1)
- IRF2BPL: neurodevelopmental disorder with regression, abnormal movements, loss of speech, and seizures (OMIM:618088, 1/5)
- ISCA1: Multiple mitochondrial dysfunctions syndrome type 5 (ORPHA:569274, frequent); multiple mitochondrial dysfunctions syndrome 5 (OMIM:617613, 2/2)
- ISCA2: multiple mitochondrial dysfunctions syndrome 4 (OMIM:616370); Multiple mitochondrial dysfunctions syndrome type 4 (ORPHA:457406, occasional)
- ITPR1: Spinocerebellar ataxia type 15/16 (ORPHA:98769, frequent); spinocerebellar ataxia type 29 (OMIM:117360, 4/5); spinocerebellar ataxia type 15/16 (OMIM:606658)
- JAM2: basal ganglia calcification, idiopathic, 1 (OMIM:213600)
- JAM3: porencephaly-microcephaly-bilateral congenital cataract syndrome (OMIM:613730)
- JPH3: Huntington disease-like 2 (ORPHA:98934, occasional); Huntington disease-like 2 (OMIM:606438)
- KARS1: Early-onset progressive leukoencephalopathy-central nervous system calcification-deafness-visual impairment syndrome (ORPHA:3240, frequent)
- KATNB1: lissencephaly 6 with microcephaly (OMIM:616212, 4/4)
- KCNA1: Early infantile developmental and epileptic encephalopathy (ORPHA:1934, frequent); episodic ataxia type 1 (OMIM:160120)
- KCNC3: Spinocerebellar ataxia type 13 (ORPHA:98768, frequent); spinocerebellar ataxia type 13 (OMIM:605259, 5/12)
- KCND3: Spinocerebellar ataxia type 19/22 (ORPHA:98772, frequent); spinocerebellar ataxia type 19/22 (OMIM:607346, 5/12)
- KCNJ18: thyrotoxic periodic paralysis, susceptibility to, 2 (OMIM:613239, 1/7)
- KCNJ6 (potassium inwardly rectifying channel subfamily J member 6): Keppen-Lubinsky syndrome (OMIM:614098); Keppen-Lubinsky syndrome (ORPHA:435628, very frequent)
- KCNK4: facial dysmorphism, hypertrichosis, epilepsy, intellectual/developmental delay, and gingival overgrowth syndrome (OMIM:618381, 1/2)
- KCNT1: developmental and epileptic encephalopathy, 14 (OMIM:614959)
- KDM5C: KDM5C-related syndromic X-linked intellectual disability (ORPHA:85279, frequent); intellectual developmental disorder, X-linked, syndromic, Claes-Jensen type (OMIM:300534, 3/6)
- KIDINS220: spastic paraplegia, intellectual disability, nystagmus, and obesity (OMIM:617296, 2/3)
- KIF14: Autosomal recessive primary microcephaly (ORPHA:2512, frequent)
- KIF1A: spastic paraplegia 30A, autosomal dominant (OMIM:610357); intellectual disability, autosomal dominant 9 (OMIM:614255)
- KIF1C: Autosomal spastic paraplegia type 58 (ORPHA:397946, occasional); spastic ataxia 2 (OMIM:611302, 6/7)
- KLRC4: Behçet disease (ORPHA:117, occasional)
- KNL1: Autosomal recessive primary microcephaly (ORPHA:2512, frequent)
- KPNA3: Autosomal dominant spastic paraplegia type 37 (ORPHA:171612, frequent)
- KRAS: Linear nevus sebaceus syndrome (ORPHA:2612, very frequent)
- L1CAM: MASA syndrome (ORPHA:2466, very frequent)
- LGI1: Early infantile developmental and epileptic encephalopathy (ORPHA:1934, frequent); developmental and epileptic encephalopathy 121 (OMIM:621475, 4/5)
- LIMK1: Williams syndrome (ORPHA:904, very frequent)
- LMNB1: Adult-onset autosomal dominant leukodystrophy (ORPHA:99027, frequent)
- LRP12: Amyotrophic lateral sclerosis (ORPHA:803, frequent)
- LRRK2: Young-onset Parkinson disease (ORPHA:2828, occasional)
- MAD2L2: Fanconi anemia (ORPHA:84, occasional)
- MAG: hereditary spastic paraplegia 75 (OMIM:616680, 2/2)
- MAN2B1: alpha-mannosidosis (OMIM:248500)
- MAPT: Behavioral variant of frontotemporal dementia (ORPHA:275864, occasional)
- MARS1: spastic paraplegia 70, autosomal recessive (OMIM:620323, 3/3)
- MARS2: Autosomal recessive spastic ataxia with leukoencephalopathy (ORPHA:314603, very frequent); spastic ataxia 3 (OMIM:611390, 23/23)
- MAT1A: methionine adenosyltransferase deficiency (OMIM:250850)
- MATR3 (matrin 3): amyotrophic lateral sclerosis type 21 (OMIM:606070); Vocal cord and pharyngeal distal myopathy (ORPHA:600, frequent); Amyotrophic lateral sclerosis (ORPHA:803, frequent)
- MBOAT7: intellectual developmental disorder, autosomal recessive 57 (OMIM:617188)
- MCCC1: 3-methylcrotonyl-CoA carboxylase 1 deficiency (OMIM:210200, 1/1)
- MCCC2: 3-methylcrotonyl-CoA carboxylase 2 deficiency (OMIM:210210)
- MCM7: Autosomal recessive primary microcephaly (ORPHA:2512, frequent)
- MCOLN1 (mucolipin TRP cation channel 1): Mucolipidosis type IV (ORPHA:578, very frequent); mucolipidosis type IV (OMIM:252650)
- MCPH1: Autosomal recessive primary microcephaly (ORPHA:2512, frequent)
- MECP2: severe neonatal-onset encephalopathy with microcephaly (OMIM:300673); X-linked intellectual disability-psychosis-macroorchidism syndrome (OMIM:300055)
- MECR: dystonia, childhood-onset, with optic atrophy and basal ganglia abnormalities (OMIM:617282, 1/7)
- MED17: infantile cerebral and cerebellar atrophy with postnatal progressive microcephaly (OMIM:613668, 5/5)
- MEFV: Behçet disease (ORPHA:117, occasional)
- METTL27: Williams syndrome (ORPHA:904, very frequent)
- METTL5: Autosomal recessive primary microcephaly (ORPHA:2512, frequent)
- MFF (mitochondrial fission factor): MFF-related encephalopathy due to mitochondrial and peroxisomal fission defect (ORPHA:485421, frequent); encephalopathy due to defective mitochondrial and peroxisomal fission 2 (OMIM:617086, 4/4)
- MFN2: Charcot-Marie-Tooth disease type 2A2 (OMIM:609260, occasional)
- MFSD2A: microcephaly 15, primary, autosomal recessive (OMIM:616486, 3/3); Autosomal recessive primary microcephaly (ORPHA:2512, frequent)
- MICOS13: combined oxidative phosphorylation deficiency 37 (OMIM:618329, 2/2)
- MLXIPL (MLX interacting protein like): Williams-Beuren syndrome (OMIM:194050, frequent)
- MOCS3: Molybdenum cofactor deficiency, type B2 (OMIM:621373, 2/2)
- MORC2: developmental delay, impaired growth, dysmorphic facies, and axonal neuropathy (OMIM:619090, 6/25)
- MRPS34: combined oxidative phosphorylation deficiency 32 (OMIM:617664)
- MT-ATP6: Mitochondrial DNA-associated Leigh syndrome (ORPHA:255210, occasional); MT-ATP6-related mitochondrial spastic paraplegia (ORPHA:320360, frequent); Familial infantile bilateral striatal necrosis (ORPHA:225154, frequent)
- MT-ND1: Mitochondrial DNA-associated Leigh syndrome (ORPHA:255210, occasional)
- MT-ND2: Mitochondrial DNA-associated Leigh syndrome (ORPHA:255210, occasional)
- MT-ND3: Mitochondrial DNA-associated Leigh syndrome (ORPHA:255210, occasional)
- MT-ND4 (mitochondrially encoded NADH dehydrogenase 4): Mitochondrial DNA-associated Leigh syndrome (ORPHA:255210, occasional)
- MT-ND5: Mitochondrial DNA-associated Leigh syndrome (ORPHA:255210, occasional)
- MT-ND6: Mitochondrial DNA-associated Leigh syndrome (ORPHA:255210, occasional)
- MT-TK: Mitochondrial DNA-associated Leigh syndrome (ORPHA:255210, occasional); Mitochondrial DNA-related cardiomyopathy and hearing loss (ORPHA:1349, occasional)
- MT-TL1: Mitochondrial DNA-associated Leigh syndrome (ORPHA:255210, occasional)
- MT-TL2: Alternating hemiplegia of childhood (ORPHA:2131, occasional)
- MT-TV: Mitochondrial DNA-associated Leigh syndrome (ORPHA:255210, occasional)
- MT-TW: Mitochondrial DNA-associated Leigh syndrome (ORPHA:255210, occasional)
- MTPAP: Autosomal recessive spastic ataxia-optic atrophy-dysarthria syndrome (ORPHA:254343, very frequent)
- MTRFR (mitochondrial translation release factor in rescue): hereditary spastic paraplegia 55 (OMIM:615035, 2/2); Autosomal recessive spastic paraplegia type 55 (ORPHA:320375, frequent)
- MYORG: basal ganglia calcification, idiopathic, 7, autosomal recessive (OMIM:618317); basal ganglia calcification, idiopathic, 1 (OMIM:213600)
- NAA10: Ogden syndrome (OMIM:300855, 1/8)
- NAA20: intellectual developmental disorder, autosomal recessive 73 (OMIM:619717, 1/5)
- NAA60: basal ganglia calcification, idiopathic, 1 (OMIM:213600)
- NAGA: alpha-N-acetylgalactosaminidase deficiency type 1 (OMIM:609241)
- NALCN: hypotonia, infantile, with psychomotor retardation and characteristic facies 1 (OMIM:615419)
- NARS1: neurodevelopmental disorder with microcephaly, impaired language, and gait abnormalities (OMIM:619091, 1/15); neurodevelopmental disorder with microcephaly, impaired language, epilepsy, and gait abnormalities (OMIM:619092, 4/7)
- NARS2: combined oxidative phosphorylation defect type 24 (OMIM:616239)
- NCAPD3: Autosomal recessive primary microcephaly (ORPHA:2512, frequent)
- NCF1: Williams syndrome (ORPHA:904, very frequent)
- NDC1: neurodevelopmental disorder with achalasia, polyneuropathy, and alacrima (OMIM:621328, 1/1)
- NDE1: NDE1-related microhydranencephaly (OMIM:605013, 2/2); lissencephaly 4 (OMIM:614019, 1/3)
- NDP (norrin cystine knot growth factor NDP): Norrie disease (ORPHA:649, occasional)
- NDUFAF3 (NADH:ubiquinone oxidoreductase complex assembly factor 3): mitochondrial complex I deficiency, nuclear type 18 (OMIM:618240, 1/5)
- NDUFAF4: mitochondrial complex I deficiency, nuclear type 15 (OMIM:618237)
- NDUFS1: mitochondrial complex I deficiency, nuclear type 5 (OMIM:618226)
- NDUFS2: mitochondrial complex I deficiency, nuclear type 6 (OMIM:618228, 1/6)
- NDUFS4: mitochondrial complex I deficiency, nuclear type 1 (OMIM:252010)
- NDUFS7: mitochondrial complex I deficiency, nuclear type 3 (OMIM:618224)
- NDUFS8: mitochondrial complex I deficiency, nuclear type 2 (OMIM:618222)
- NEFH: Amyotrophic lateral sclerosis (ORPHA:803, frequent); amyotrophic lateral sclerosis type 1 (OMIM:105400)
- NEK1: amyotrophic lateral sclerosis, susceptibility to, 24 (OMIM:617892, 3/3); Amyotrophic lateral sclerosis (ORPHA:803, frequent)
- NEU1: sialidosis type 2 (OMIM:256550)
- NEUROD2: Early infantile developmental and epileptic encephalopathy (ORPHA:1934, frequent)
- NFASC: neurodevelopmental disorder with central and peripheral motor dysfunction (OMIM:618356)
- NIPA1 (NIPA magnesium transporter 1): hereditary spastic paraplegia 6 (OMIM:600363)
- NKX6-2: spastic ataxia 8, autosomal recessive, with hypomyelinating leukodystrophy (OMIM:617560, 9/9); NKX6-2-related autosomal recessive hypomyelinating leukodystrophy (ORPHA:527497, frequent)
- NOP56: spinocerebellar ataxia type 36 (OMIM:614153, 14/14); Spinocerebellar ataxia type 36 (ORPHA:276198, occasional)
- NOTCH2NLC: Neuronal intranuclear inclusion disease (ORPHA:2289, frequent)
- NOTCH3: autosomal recessive cerebral arteriopathy with subcortical infarcts and leukoencephalopathy 1 (OMIM:621295, 14/15)
- NRAS: Linear nevus sebaceus syndrome (ORPHA:2612, very frequent)
- NSD1: Sotos syndrome (OMIM:117550)
- NSRP1: neurodevelopmental disorder with spasticity, seizures, and brain abnormalities (OMIM:620001, 3/6)
- NSUN2: intellectual developmental disorder, autosomal recessive 5 (OMIM:611091)
- NT5C2: Autosomal recessive spastic paraplegia type 45 (ORPHA:320396, frequent); hereditary spastic paraplegia 45 (OMIM:613162, 10/10)
- NTRK2: developmental and epileptic encephalopathy, 58 (OMIM:617830, 2/4)
- NUBPL: mitochondrial complex I deficiency, nuclear type 21 (OMIM:618242)
- NUP214: encephalopathy, acute, infection-induced, susceptibility to, 9 (OMIM:618426, 1/3)
- NUP37: Autosomal recessive primary microcephaly (ORPHA:2512, frequent)
- NUP54: Familial infantile bilateral striatal necrosis (ORPHA:225154, frequent)
- NUP62: Familial infantile bilateral striatal necrosis (ORPHA:225154, frequent)
- OCLN: Pseudo-TORCH syndrome type 1 (ORPHA:1229, very frequent); pseudo-TORCH syndrome 1 (OMIM:251290, 4/5)
- OPA1: Behr syndrome (OMIM:210000)
- OPA3: 3-methylglutaconic aciduria type 3 (OMIM:258501)
- OPTN: Amyotrophic lateral sclerosis (ORPHA:803, frequent)
- OSTM1: autosomal recessive osteopetrosis 5 (OMIM:259720, 2/4)
- PAH: phenylketonuria (OMIM:261600)
- PALB2: Fanconi anemia (ORPHA:84, occasional)
- PANK2: pantothenate kinase-associated neurodegeneration (OMIM:234200, 13/52); Atypical pantothenate kinase-associated neurodegeneration (ORPHA:216873, frequent); Classic pantothenate kinase-associated neurodegeneration (ORPHA:216866, frequent)
- PARK7: Young-onset Parkinson disease (ORPHA:2828, occasional)
- PARS2: developmental and epileptic encephalopathy, 75 (OMIM:618437)
- PCDH12: diencephalic-mesencephalic junction dysplasia syndrome 1 (OMIM:251280)
- PCLO (piccolo presynaptic cytomatrix protein): pontocerebellar hypoplasia type 3 (OMIM:608027, 4/4)
- PCYT2: spastic paraplegia 82, autosomal recessive (OMIM:618770, 5/5)
- PDCD6IP: Autosomal recessive primary microcephaly (ORPHA:2512, frequent)
- PDGFB: basal ganglia calcification, idiopathic, 1 (OMIM:213600)
- PDGFRB: basal ganglia calcification, idiopathic, 1 (OMIM:213600)
- PDHA1: pyruvate dehydrogenase E1-alpha deficiency (OMIM:312170, 1/1)
- PDYN: Spinocerebellar ataxia type 23 (ORPHA:101108, very frequent); spinocerebellar ataxia type 23 (OMIM:610245, 4/5)
- PEX1: Neonatal adrenoleukodystrophy (ORPHA:44, very frequent)
- PEX10: Autosomal recessive ataxia due to PEX10 deficiency (ORPHA:247815, occasional); Neonatal adrenoleukodystrophy (ORPHA:44, very frequent)
- PEX11B: Neonatal adrenoleukodystrophy (ORPHA:44, very frequent)
- PEX12: Neonatal adrenoleukodystrophy (ORPHA:44, very frequent)
- PEX13: Neonatal adrenoleukodystrophy (ORPHA:44, very frequent)
- PEX14: Neonatal adrenoleukodystrophy (ORPHA:44, very frequent)
- PEX16: Neonatal adrenoleukodystrophy (ORPHA:44, very frequent)
- PEX19: Neonatal adrenoleukodystrophy (ORPHA:44, very frequent)
- PEX2: Neonatal adrenoleukodystrophy (ORPHA:44, very frequent)
- PEX26: Neonatal adrenoleukodystrophy (ORPHA:44, very frequent)
- PEX3: peroxisome biogenesis disorder 10B (OMIM:617370, 1/1); Neonatal adrenoleukodystrophy (ORPHA:44, very frequent)
- PEX5 (peroxisomal biogenesis factor 5): Neonatal adrenoleukodystrophy (ORPHA:44, very frequent)
- PEX6 (peroxisomal biogenesis factor 6): Neonatal adrenoleukodystrophy (ORPHA:44, very frequent)
- PFN1: Amyotrophic lateral sclerosis (ORPHA:803, frequent)
- PGAP1: intellectual disability, autosomal recessive 42 (OMIM:615802, 2/2); Autosomal recessive spastic paraplegia type 67 (ORPHA:401820, frequent)
- PGBD5: neurodevelopmental disorder with seizures, hypotonia, and variable spasticity (OMIM:621482, 7/9)
- PHC1: Autosomal recessive primary microcephaly (ORPHA:2512, frequent)
- PI4KA: hereditary spastic paraplegia 84 (OMIM:619621, 2/2); Bilateral perisylvian polymicrogyria (ORPHA:98889, frequent)
- PIGA: NEURODEVELOPMENTAL DISORDER WITH EPILEPSY AND HEMOCHROMATOSIS (OMIM:301072, 1/6); multiple congenital anomalies-hypotonia-seizures syndrome 2 (OMIM:300868, 3/3)
- PIGN: multiple congenital anomalies-hypotonia-seizures syndrome 1 (OMIM:614080, frequent); Multiple congenital anomalies-hypotonia-seizures syndrome (ORPHA:280633, occasional)
- PIGP: developmental and epileptic encephalopathy, 55 (OMIM:617599); Early infantile developmental and epileptic encephalopathy (ORPHA:1934, frequent)
- PIGQ: Early infantile developmental and epileptic encephalopathy (ORPHA:1934, frequent)
- PINK1: Young-onset Parkinson disease (ORPHA:2828, occasional); autosomal recessive early-onset Parkinson disease 6 (OMIM:605909)
- PLA2G6: PLA2G6-related neurodegeneration, adult-onset (ORPHA:199351, frequent); autosomal recessive Parkinson disease 14 (OMIM:612953, 1/2); PLA2G6-related neurodegeneration, infantile-onset (ORPHA:35069, frequent); 1 more
- PLCB1: developmental and epileptic encephalopathy, 12 (OMIM:613722)
- PLP1: Spastic paraplegia type 2 (ORPHA:99015, very frequent); Pelizaeus-Merzbacher disease in female carriers (ORPHA:280229, occasional); hereditary spastic paraplegia 2 (OMIM:312920)
- PMM2: PMM2-congenital disorder of glycosylation (OMIM:212065, 1/3)
- PMPCA: autosomal recessive spinocerebellar ataxia 2 (OMIM:213200, 11/16)
- PNKP: Early infantile developmental and epileptic encephalopathy (ORPHA:1934, frequent)
- PNPLA6: Autosomal recessive spastic paraplegia type 39 (ORPHA:139480, frequent); hereditary spastic paraplegia 39 (OMIM:612020)

Identifier: HP:0001347
Synonyms: Increased deep tendon reflexes; Increased reflexes
Parent terms: is a Abnormal reflex
Child terms with annotated genes: Brisk reflexes (135); Clonus (152); Lower limb hyperreflexia (96); Hyperactive deep tendon reflexes (29); Generalized hyperreflexia (17); Proximal hyperreflexia (22); Upper limb hyperreflexia (29); Jaw hyperreflexia (38)
